Set: NRP2
Species: Homo sapiens
Database: Enrichr library BioPlex 2017
Set type: proteins that physically interact with the named protein or belong to its complex
Resource: http://bioplex.hms.harvard.edu/

Genes (14):
ATP1B3, BRINP3, DEFA1, DEFA5, FCGR3B, LYZL1, NAAA, NXPH2, PCDHGB1, SIAE, ST8SIA3, ST8SIA4, TAFAZZIN, TSPAN11
